# NHLH2 (nescient helix-loop-helix 2)

Organism: Homo sapiens
Source: ChEA3 tissue library, endocrine glands
Content: genes co-expressed with the factor in samples of this tissue

Co-expressed genes (300):
KRT18P9, ELK2AP, RP11-857B24.2, LL0XNC01-105G4.3, RPSAP71, RPL5P2, CCDC34P1, RP11-200A13.3, FAM90A27P, MTCO3P31, RP11-15D14.1, OR2T1, RP11-5O23.1, NEFMP1, RP11-39H3.1, RP11-216M21.9, CTD-2062O1.1, CENPUP1, RP11-25D10.2, TCHHL1, PRAMEF12, OR51A5P, OR9I2P, MARK2P11, OR4C5,
GPR148, MAPK6P2, DUX4L4, GLYCAM1, C20orf173, HSPA8P20, CTC-320C6.1, RP11-1003J3.1, KRT90P, RP11-365P13.6, CTD-2033D24.2, RAB28P3, MRGPRD, AC023347.2, LCE3A, RP11-183E24.1, OR4A4P, AL031601.5, CTD-3020H12.3, RP11-111A24.2, RP11-1109M24.15, AC127383.1, GXYLT1P1, OR11H2, CYP2A13,
RP11-669M2.2, RP11-16O13.1, CYLC1, VN1R6P, RP11-380I10.3, ACTR3BP1, RP11-955H22.4, AC013268.4, RPL30P16, RP11-567B20.2, AC009091.1, RP11-271K11.6, RAB11AP2, COX6CP11, CTD-3145H4.1, ARL6IP1P3, RP11-326L9.2, MTND6P13, KRABD5P1, ZNF519P1, RPL39P31, CTA-369K23.1, SLC25A6P6, RP4-551E13.2, DUX4L13,
RIOK3P1, KRTAP4-6, PRNT, SLC35G4, MTATP6P4, PDSS1P2, TRIM53BP, RP11-506B6.5, MESTP2, OR8A3P, UBE2V1P5, RP11-163O19.10, OR56A3, DUX4L33, DUX4L10, DUX4L11, DUX4L14, DUX4L15, RP13-977E11.1, OR10U1P, RP11-468N14.10, RP1-31B8.1, RP11-642E20.3, OR10H2, RFPL4B,
AC009518.2, RP11-22C8.1, RPL7L1P13, OR51S1, RP11-65B23.3, RP11-400G3.3, RP11-468N14.11, MSGN1, OR52N1, FGFR3P6, RP11-351E7.2, MTCYBP5, OR56A5, HOXD13, AL357140.1, RP11-206P5.1, RP11-1217F2.18, OR10B1P, CTD-2197M16.1, ELOCP21, OR2G3, RP1-92C4.1, CT476828.11, CT476828.22, AC092646.1,
RP11-659G9.1, KPLCE, MC3R, RP11-174C7.3, GPS2P2, OR5AP1P, LARP7P4, NPAP1P7, RP11-63K6.5, RP11-56P9.11, RP11-560L11.1, MRGPRX4, CTD-2272G21.3, CTD-2026D23.1, FTLP4, KCNK18, RP11-643A5.1, CTD-2613O8.1, DEFB110, PHB1P16, SERPINB8P1, KIR2DS1, OR3B1P, RPL21P108, SLC9A3P2,
OR51V1, HNRNPMP2, BHLHE23, LRRC34P1, RP11-323K10.1, RP11-440D17.2, AC037482.2, RP11-322A17.3, DDX18P6, RP11-1058G23.1, TPRX2, OR10J7P, RP11-702C7.2, KRTAP9-4, KRTAP4-2, AC208162.1, AC225828.1, AC254847.1, KRTAP10-12, AC012075.1, EXTL2P1, RP4-555N2.4, SALL4P6, GLT6D1, MRPL50P1,
TRBV29OR9-2, RP4-743O11.1, RP11-589C21.1, RP11-294J22.5, CTD-2564P9.3, AC062022.1, OR52A1, RP1-172B20.6, CTD-2014N11.2, RPL35AP12, LCE2B, EXOSC3P2, RP11-925D8.3, OR10G4, RP11-1137G4.5, LCE2D, DEFB121, KRT19P3, BECN1P2, RP11-355I22.8, IFNA6, OR6C2, DPP3P1, MARK2P5, TFAP2D,
TCEA1P1, OR4U1P, IL38, DEFB105A, B3GALNT2P1, MLN, LCE4A, CKBP1, OR5M8, RPS6P8, RP11-554D14.1, RP3-474G15.1, OR1J2, RP11-205M3.1, AC119403.1, GSG1L2, RP11-329N22.2, GPATCH11P1, PRAMEF4, KRTAP10-9, AC152010.1, RP11-583F24.3, RP11-296L22.7, RPL9P15, XXBAC-BPGBPG24O18.1,
SDAD1P4, FRG2MP, OR11I1P, AF013593.1, RP11-304C12.4, OR4E1, MTND1P35, RP5-964H19.2, RP11-715F3.1, KRT125P, RP11-598O8.1, RP11-361A21.3, APOOP2, SIGLEC30P, CLDN17, RP11-126O22.8, AP003385.2, CTC-327F10.1, CDK2AP2P3, RP11-163O19.16, GUCA2B, AC004899.3, OR2T12, OR7A15P, TRIM49,
OR51C4P, MTND4P8, SAGE3P, OR6C68, GRAMD4P5, OR5M14P, PRAC2, AC006326.3, RP11-568G20.2, OR4A9P, RP11-618I10.2, CUL4AP1, HMGB1P38, RP11-157E21.3, FKBP4P7, RP5-1068H6.1, IFNA2, CARS1P1, DUSP21, UGT2A3P7, MTCO3P5, RP11-433A19.2, TFDP3, RP11-51C14.1, KRTAP9-2,
RP11-1H8.6, RNF19BPY, AGGF1P4, CSNK1A1P3, RPS3AP17, CLPTM1LP1, RSL24D1P9, VN1R9P, RPF2P2, RP4-800O15.3, OR7H1P, SAPCD2P2, CTD-2151A2.3, GLUD1P9, HSFY1P1, MTATP6P20, CRPP1, MAS1LP2, MTND1P33, CTD-2272G21.1, DEFB112, COX6CP2, OR5D16, OR51N1P, RP11-344G13.2
